Organism: Homo sapiens
Source: Harmonizome dataset DisGeNET Gene-Disease Associations
Set type: disease
Association: gene-disease associations curated from genetic association studies
Measurement: genetic association by data aggregation from genome-wide association and other genetic association studies

Genes (14):
- ADAM33 (ADAM metallopeptidase domain 33)
- AHSG (alpha 2-HS glycoprotein)
- CRH (corticotropin releasing hormone)
- CYP2C19 (cytochrome P450 family 2 subfamily C member 19)
- GPS1 (G protein pathway suppressor 1)
- IFNG (interferon gamma)
- IL13 (interleukin 13)
- IL3 (interleukin 3)
- IL4 (interleukin 4)
- IL5RA (interleukin 5 receptor subunit alpha)
- NPSR1 (neuropeptide S receptor 1)
- NR0B2 (nuclear receptor subfamily 0 group B member 2)
- TGFB1 (transforming growth factor beta 1)
- TNC (tenascin C)

Gene list: Rhinoconjunctivitis
Link: https://www.disgenet.org/browser/0/1/0/C0861155
